Set: faah
Species: Homo sapiens
Database: Harmonizome dataset GeneRIF Biological Term Annotations
Description: fatty acid amide hydrolase. This gene encodes a protein that is responsible for the hydrolysis of a number of primary and secondary fatty acid amides, including the neuromodulatory compounds anandamide and oleamide. [provided by RefSeq, Jul 2008] (NCBI Entrez Gene Database, 2166)
Set type: biological term
Association: gene-biological term associations from literature-supported statements describing functions of genes
Measurement: association by literature curation

Genes (11):
- ADIPOQ (adiponectin, C1Q and collagen domain containing)
- CNR1 (cannabinoid receptor 1)
- CNR2 (cannabinoid receptor 2)
- DAGLA (diacylglycerol lipase alpha)
- FAAH (fatty acid amide hydrolase)
- FAAH2 (fatty acid amide hydrolase 2)
- HMOX1 (heme oxygenase 1)
- MGLL (monoglyceride lipase)
- NAPEPLD (N-acyl phosphatidylethanolamine phospholipase D)
- NFE2L2 (NFE2 like bZIP transcription factor 2)
- STAT3 (signal transducer and activator of transcription 3)
